Organism: Homo sapiens
Source: Enrichr library Rummagene kinases
Set type: gene sets mined from supplementary tables of open-access papers
Resource: https://rummagene.com/

Genes (1511):
A2M, AAGAB, AASS, ABCA13, ABCB6, ABCD3, ABHD14A, ABHD15, ABHD17A, ABHD5, ABI2, ABL2, ABTB1, ACACA, ACLY, ACOT7, ACTA2, ACTG1, ACTR6, ACVR1, ADAM28, ADAM32, ADAM9, ADAMTS14, ADAMTS3,
ADAMTSL2, ADCY1, ADCY2, ADGRB1, ADGRG1, ADGRG5, ADHFE1, ADIPOR1, ADK, ADO, ADPRH, ADRB1, AEBP1, AFAP1, AFF1, AFF2, AFMID, AGAP1, AGBL2, AGK, AGTPBP1, AGTRAP, AGXT, AHCY, AHDC1,
AHNAK, AIFM1, AIMP2, AKT1, AKT3, ALDH9A1, ALOX15, ALPL, AMACR, AMDHD2, AMER1, AMN, AMPD3, ANKDD1B, ANKH, ANKRD13A, ANKRD16, ANKRD22, ANKRD28, ANKRD31, ANKRD34B, ANTXRL, ANXA3, AOC2, AOC3,
AOX1, AP1M2, AP1S1, AP3M1, APBB1, APLF, APOOL, APP, AQP3, AQP9, ARAP2, ARAP3, AREL1, ARG1, ARHGAP19, ARHGAP22, ARHGAP24, ARHGAP29, ARHGAP39, ARHGEF33, ARL1, ARL2BP, ARL6IP5, ARMC9, ARSG,
ARTN, ASAH2, ASAP1, ASAP3, ASB13, ASPNAT, ATG9A, ATOH8, ATP10A, ATP1B1, ATP1B2, ATP2C2, ATP5F1C, ATP6V1C1, ATP8A1, ATXN1, AUP1, AVEN, B3GALNT2, B4GALNT3, B4GALNT4, BBS1, BBS12, BBS2, BBS5,
BBS9, BCAR1, BCAT2, BCL2L15, BCL6, BEND6, BGN, BIK, BLTP2, BLVRA, BMP1, BMX, BPI, BRD3OS, BRICD5, BTBD3, BZW2, C1QB, C1QBP, C1QC, C4A, C4B, C4B_2, C5AR1, C5AR2,
CA4, CABIN1, CACNA1F, CACNA1H, CACNA1I, CACNA2D2, CACNA2D4, CACNG4, CAMK2B, CAMK2D, CAMP, CAPN11, CAPN5, CAPRIN1, CARD9, CATSPER3, CBX7, CCAR1, CCAR2, CCDC102A, CCDC106, CCDC107, CCDC13, CCDC136, CCDC170,
CCDC24, CCDC40, CCDC6, CCDC68, CCDC74A, CCDC74B, CCDC88A, CCDC93, CCDC97, CCER2, CCL1, CCN2, CCNY, CCT3, CCT6A, CD14, CD177, CD226, CD276, CD33, CD3D, CD40LG, CD46, CD48, CD55,
CD80, CD99, CDA, CDC42BPA, CDC42EP4, CDHR2, CDKN2D, CDX2, CEACAM1, CEACAM21, CEACAM3, CEACAM4, CEACAM5, CEACAM6, CEACAM7, CEBPD, CEP164, CEP70, CEP83, CERK, CFAP126, CFAP157, CFAP251, CFAP263, CFAP36,
CFAP44, CFAP58, CFAP97, CFD, CFH, CHCT1, CHD5, CHI3L1, CHIT1, CHRNB4, CHST15, CHSY1, CIAO1, CIBAR1, CKAP4, CKM, CLCF1, CLCN4, CLDN9, CLEC1A, CLEC2L, CLEC3B, CLEC4D, CLEC4E, CLEC5A,
CLIP2, CLN5, CLNS1A, CLSTN3, CMKLR1, CMTM2, CNIH1, CNN2, CNTN1, COL11A2, COL17A1, COL1A2, COL4A5, COL6A3, COMMD7, COPS4, COQ4, CORO2A, CPLANE1, CPNE4, CPNE8, CPT1A, CR1, CR1L, CREB3L2,
CRISPLD2, CRYBG2, CRYBG3, CSGALNACT1, CSTPP1, CT45A1, CT45A10, CT45A2, CT45A3, CT45A5, CT45A6, CT45A7, CT45A8, CT45A9, CTH, CTHRC1, CTNNAL1, CTSC, CTTN, CTTNBP2, CTXN1, CUBN, CXADR, CYB5A, CYBB,
CYGB, CYP19A1, CYP1B1, CYP4F3, CYSLTR2, DALRD3, DAPK2, DAPL1, DBI, DCTD, DCUN1D3, DDIT4L, DDN, DDX1, DDX31, DDX52, DEF8, DEGS2, DENND2C, DENND3, DENND6B, DFFA, DGAT2, DHRS3, DHX34,
DIDO1, DIPK2A, DLG4, DLG5, DLGAP3, DLX4, DMPK, DMWD, DNAH12, DNAH3, DNAI7, DNAJC10, DNAJC18, DNAL1, DOCK3, DOK3, DPF3, DPP7, DRC4, DRC9, DTX1, DTX4, DUSP16, DUSP18, DUSP3,
DYNAP, DYNC1H1, DYNC2H1, DYNC2I1, DYNC2LI1, DYNLT1, DYNLT5, DYSF, DZANK1, E2F2, E2F5, ECE1, ECH1, ECM1, ECPAS, EDA2R, EEF2K, EEF2KMT, EFCAB12, EFCAB5, EFCAB6, EFHC1, EFNA4, EGLN1, EIF2AK4,
EIF2S3, EIF2S3B, EIF3A, EIF3B, EIF3I, EIF3J, EIF4G1, ELAC2, ELOVL5, EMC10, EMC6, ENAH, ENDOD1, ENKD1, ENPP2, EPB41L4A, EPHA4, EPOR, EPPK1, EPS8L1, ERAL1, ERCC2, ERGIC1, ERI1, ERLN,
ESM1, ESYT2, ESYT3, EVC, EVC2, EWSR1, EXOC4, EXOG, EXPH5, EXTL2, F5, FADS3, FAH, FAHD2A, FAHD2B, FAIM, FAM110A, FAM124A, FAM171A1, FAM178B, FAM185A, FAM221B, FAM227A, FAM47E, FAM47E-STBD1,
FAM81B, FAM86B1, FAM86B2, FAM8A1, FANCF, FANK1, FAT4, FBF1, FBLN5, FBXL2, FBXO2, FBXO41, FBXO5, FBXO9, FCGR3A, FCGR3B, FCGRT, FCHO2, FCN1, FCN2, FCRL1, FCRL2, FER1L6, FGD5, FGF10,
FGFR1, FGFRL1, FHIP1A, FHIP2B, FHL2, FIBP, FLACC1, FLCN, FLT1, FLT3, FLT4, FMNL3, FNBP1, FOLR2, FOLR3, FOXO1, FPR1, FRAS1, FRMD6, FRZB, FSD1L, FSTL3, FTO, FUZ, FXYD6,
FXYD6P3, G0S2, G3BP1, G6PC3, GADD45G, GAS2, GATA3, GBP1, GBP2, GBP3, GCA, GCNT4, GDF10, GGTA1, GIPC2, GJA1, GJB6, GLI2, GLMN, GLP1R, GLT1D1, GLUD1, GLUD2, GMDS, GNG11,
GNG2, GNL3, GNPTAB, GOLGB1, GPATCH2, GPR146, GPR155, GPR160, GPR4, GPR55, GPR65, GPR84, GPRASP1, GRAP2, GRID1, GRIN3A, GRK3, GRK5, GRPEL1, GRTP1, GSS, GTPBP1, GTPBP2, GUCY1A1, GUF1,
GYG1, GYPC, HAAO, HARS1, HDAC11, HDLBP, HEATR5B, HEATR6, HECTD2, HEMGN, HIBCH, HIGD2A, HIGD2B, HINT2, HIVEP3, HK3, HLCS, HMGXB3, HNRNPLL, HOXA10, HOXA11, HOXA13, HOXA2, HOXA3, HOXA4,
HOXA5, HOXA6, HOXA7, HOXA9, HOXB2, HOXB3, HOXB4, HOXB5, HOXB6, HOXB7, HOXB8, HP, HPGD, HPR, HS3ST1, HSD17B10, HSD17B7, HSP90AB1, HSP90AB3P, HTATSF1, HTRA4, HUWE1, IAH1, ICA1L, IDH1,
IDS, IFT140, IFT20, IFT22, IFT43, IFT54, IFT74, IFT80, IFT81, IFT88, IGF1R, IGSF10, IKZF2, IL10RA, IL12A, IL18R1, IL18RAP, IL1RAP, IL2RA, IL3RA, IL6, IL6ST, IMMP2L, IMMT, IMP4,
IMPACT, INF2, INSC, INSL3, INTS14, IPCEF1, IQCH, IQCK, IQSEC1, IRS2, IRX3, IRX5, ITGA1, ITGA11, ITGA8, ITGAE, ITGB4, ITPA, ITPR1, ITPR2, ITPRIP, ITPRIPL2, IVD, IVNS1ABP, JAK3,
JPH1, JUNB, KANK3, KARS1, KAT2A, KAT2B, KATNIP, KCNA3, KCNC4, KCNG2, KCNJ15, KCNK5, KDR, KIAA1671, KIF1B, KIF21A, KIF3A, KIF5A, KIRREL1, KITLG, KLC2, KLF12, KLF5, KLF7, KLHDC9,
KLHL9, KREMEN1, KRT1, KRT13, KRT18, KRTCAP2, LAMA4, LAMB1, LAMC1, LAMTOR2, LCA5L, LCN2, LCT, LDB2, LDLRAD2, LDOC1, LEF1, LGALS1, LGMN, LGR6, LILRA1, LILRA2, LILRA3, LILRA4, LILRA5,
LILRA6, LILRB1, LILRB2, LILRB5, LIMK1, LIMK2, LIPN, LMLN, LMTK1, LMX1B, LNX1, LOXL3, LPGAT1, LPIN1, LPP, LPXN, LRFN1, LRFN4, LRGUK, LRIG1, LRP1, LRP6, LRRC17, LRRC23, LRRC25,
LRRC26, LRRC27, LRRC4, LRRC56, LRRC63, LRRC69, LRRC7, LRRC75A, LRRK2, LRRN1, LRTM3, LSR, LTBP2, LTBP4, LTF, LYRM1, LYRM2, LYSMD4, LYVE1, M1AP, MACC1, MAF, MAGED1, MAGI2, MAGIX,
MAMDC2, MAML2, MAMSTR, MAN1A2, MAOB, MAP10, MAP1A, MAP1B, MAP3K3, MAP3K8, MAP4, MAP6D1, MAPK12, MAPK13, MAPKBP1, MAPT, MARCO, MAST3, MATR3, MBOAT1, MBOAT4, MBOAT7, MCCC1, MCCC2, MCEMP1,
MCTP2, MCU, MDFI, MDGA1, MDH1B, MDH2, MEAF6, MEF2A, MEGF9, MEIS1, METTL2A, METTL2B, METTL8, MFAP3L, MFSD11, MGAM, MGAT4A, MGP, MGST2, MICA, MICB, MICOS10-NBL1, MICOS13, MICU3, MISFA,
MLF1, MLLT3, MMP15, MMP19, MMP2, MMP25, MMP27, MMP8, MMP9, MOK, MORN1, MORN2, MORN4, MPDZ, MPZL1, MREG, MRNIP, MRPL39, MRPL4, MRPL41, MRPL9, MRPS21, MRPS30, MRPS35, MRTFB,
MS4A2, MSANTD4, MSI2, MSR1, MTA3, MTCL1, MTERF1, MTF1, MTHFS, MTIF2, MTMR3, MTMR6, MTSS1, MUC4, MVB12A, MXD1, MXD3, MYCT1, MYO10, MYO15A, MYO18B, MYO1B, MYOM1, MYORG, MYRF,
MYT1, N4BP1, N4BP2L1, NAA35, NAA40, NAALADL2, NAP1L3, NARF, NBL1, NCBP2, NCBP2L, NCKAP1, NCOA2, NCSTN, NDUFA10, NDUFS8, NECAB1, NEDD4L, NEK10, NEK11, NEK5, NEK8, NELFCD, NEO1, NFASC,
NFE2L1, NFIA, NFIB, NFIX, NHSL1, NHSL3, NIBAN1, NID2, NIFK, NIPAL2, NKAPD1, NKG7, NKX2-3, NLRC4, NLRC5, NMB, NME7, NMT2, NMU, NOB1, NOL6, NOP14, NOPCHAP1, NPHP1, NPL,
NPM2, NPM3, NPTX1, NQO1, NQO2, NR1I2, NRG1, NRG4, NRGN, NRP1, NRP2, NT5C, NT5E, NTN4, NUAK2, NUBPL, NUCLEOLIN, NUDC, NUDT1, NUDT6, NVL, NYNRIN, OCLN, OLFM4, OLFML3,
OLR1, ORAI1, OSBPL2, OSBPL6, OTUD1, OTULINL, P2RX6, P2RY13, P4HTM, PABPC1L, PACRGL, PADI4, PAG1, PAM, PAQR9, PARD3, PARD3B, PARL, PARP1, PBRM1, PBX1, PBX2, PBX3, PCBD1, PCBP3,
PCDHB5, PCGF5, PCMT1, PCOLCE2, PCSK4, PDCD2L, PDE4B, PDGFB, PDGFD, PDK2, PDZD4, PEAR1, PEBP1, PECR, PES1, PEX11A, PEX11G, PEX26, PFDN2, PFKFB2, PFKFB4, PFKP, PFN4, PGAP4, PGLYRP1,
PHC1, PHETA1, PHLDB1, PHYH, PIAS3, PIEZO2, PIF1, PIGM, PIGS, PIH1D2, PIK3C2B, PIK3C3, PIK3CD, PIK3R6, PIMREG, PIP5K1B, PITPNA, PITPNC1, PITRM1, PJA1, PKD1L3, PKLR, PKP2, PLAG1, PLAGL2,
PLAT, PLBD1, PLCL2, PLEKHA6, PLEKHA7, PLEKHG1, PLEKHG3, PLIN1, PLOD2, PLPP4, PLPPR3, PLSCR4, PMM1, PNMT, PNPLA1, PNPLA7, POFUT3, POLD2, POLE, POLN, POLR1F, POLR2A, POLR2H, POMGNT1, POU6F1,
PPEF1, PPFIA1, PPFIBP1, PPHLN1, PPIL6, PPIP5K1, PPP2R5A, PRDM5, PREX1, PRG3, PRICKLE1, PRICKLE4, PRKACB, PRKD3, PRMT1, PRMT7, PROC, PROX2, PRPF40B, PRPF8, PRPH, PRRC1, PRRT4, PRSS33, PSG1,
PSG3, PSG4, PSG6, PSG7, PSG8, PSG9, PSMD3, PSMD8, PSMG3, PTBP3, PTCD2, PTER, PTGDR, PTGER2, PTGES2, PTGES3, PTGFR, PTGFRN, PTGIS, PTK2, PTPN9, PTPRB, PTPRM, PTRH1, PUM3,
PWP1, PXN, PXYLP1, PYGB, PYROXD2, QPCT, QPRT, QRFP, RAB19, RAB27A, RAB33A, RAB38, RAB3IL1, RAB43, RAB4A, RABEP2, RABL2A, RABL2B, RAD23B, RAD50, RAMP1, RAPGEF6, RARB, RASD1, RASGRF1,
RASGRP1, RASGRP3, RASSF8, RBM27, RBM28, RBM45, RBP7, RBSN, RBX1, RCN1, RCN3, RDH13, REEP2, REEP6, REN, RETN, RETREG2, RETSAT, RFTN1, RGL1, RGS6, RHOB, RHOU, RHPN1, RIBC1,
RILPL1, RIOX2, RNF112, RNF182, RNF2, RNF220, ROBO1, RORB, RPAP2, RPGRIP1L, RPS6KA2, RPS6KA6, RPS6KC1, RRBP1, RSBN1, RTL6, RUFY3, RUNX1, RXYLT1, RYR3, S100A1, S100A13, S100A3, S100A8, S100A9,
S1PR3, SACK1F, SACK1G, SALL2, SAMSN1, SARDH, SBNO2, SCARA3, SCARB1, SCARB2, SCFD2, SCHIP1, SCML4, SCN2A, SDAD1, SDC3, SDK2, SDR42E1, SDSL, SEC14L2, SEL1L3, SELENOK, SELENOP, SEMA3A, SEMA4B,
SEMA6A, SENP2, SEPHS2, SERPINB10, SERTM2, SESN3, SETBP1, SETD4, SETD6, SFRP4, SFXN3, SFXN4, SGPL1, SGPP1, SH2D4B, SH3TC2, SHISAL2A, SHLD2, SIGLEC10, SIGLEC11, SIGLEC14, SIGLEC16, SIGLEC5, SIGLEC6, SIK3,
SIPA1L1, SIRPB1, SIRPG, SKIDA1, SKIL, SLA, SLAIN1, SLAMF7, SLC10A3, SLC11A1, SLC11A2, SLC16A10, SLC16A6, SLC18A2, SLC19A2, SLC20A2, SLC22A17, SLC22A23, SLC22A4, SLC25A37, SLC27A5, SLC29A3, SLC34A1, SLC35B4, SLC37A3,
SLC39A6, SLC41A1, SLC44A2, SLC46A3, SLC47A1, SLC47A2, SLC49A4, SLC51A, SLC6A8, SLC7A6, SLC9A9, SLC9B1, SLCO2B1, SLCO4C1, SLITRK5, SLPI, SMAD7, SMAGP, SMC4, SMCO2, SMIM15, SMIM17, SMPDL3A, SNAP47, SND1,
SNRK, SNTB2, SNURF, SNX16, SNX33, SOCS2, SOCS3, SORL1, SOS2, SPATA17, SPATA18, SPATA20, SPATA24, SPATA31A1, SPATA31A3, SPATA31A5, SPATA31A6, SPATA31A7, SPATA31C1, SPATA31C2, SPATA31E1, SPCS1, SPINK2, SPNS3, SPRED1,
SPRY1, SPTBN2, SPTLC3, SRD5A3, SRFBP1, SRRM2, SRSF8, SSB, ST3GAL4, ST6GALNAC3, ST7, ST8SIA1, ST8SIA6, STAB2, STAC3, STAP2, STAT5B, STIM1, STING1, STK24, STK36, STOM, STOML2, STOML3, STON1,
STON1-GTF2A1L, STON2, STX11, STX3, STXBP4, SUCO, SUMF2, SURF2, SUSD3, SV2B, SYCP3, SYDE2, SYNE1, SYNE2, SYNM, TACSTD2, TADA2B, TADA3, TAGAP, TAGLN2, TAL1, TAOK3, TARM1, TAS1R3, TASOR2,
TBC1D10C, TBC1D16, TBC1D25, TBC1D4, TBC1D9B, TBCCD1, TBPL1, TC2N, TCEAL8, TCF15, TCF7L2, TCP11, TCTN1, TCTN3, TDRD9, TEC, TENT4A, TERF2, TESK2, TFB1M, TFB2M, TFF3, TFPT, TGFBI, THBD,
THBS4, THEM4, THSD7A, TIAM1, TIMCC, TIMD4, TIMM17B, TIMP3, TMC6, TMED10, TMEM14A, TMEM150A, TMEM178A, TMEM192, TMEM205, TMEM231, TMEM232, TMEM242, TMEM25, TMEM38A, TMEM43, TMEM53, TMEM63B, TMEM65, TMEM67,
TMEM8B, TMEM9, TMSB10, TMSB4X, TNC, TNFAIP6, TNFRSF10A, TNFRSF10B, TNFRSF10C, TNFRSF10D, TNFRSF11B, TNFRSF14, TNFRSF18, TNFRSF4, TNIK, TNN, TNRC6C, TNS2, TNS3, TNXA, TNXB, TOGARAM2, TOM1L1, TOMM34, TOMM70,
TOP1MT, TP53BP1, TP53I13, TPD52L1, TRAK2, TRAM1, TRAPPC6A, TRH, TRIB2, TRIM15, TRIM16, TRIM16L, TRIM45, TRIM46, TRIM65, TRIM68, TRIT1, TRPM6, TSEN2, TSLIG3A, TSNAXIP1, TSPAN14, TSPAN18, TSPAN3, TSPAN7,
TSPAN9, TSSC4, TTC12, TTC19, TTC39A, TTC5, TTLL1, TTLL10, TTLL7, TTLL9, TTN, TUBA4A, TUBB6, TUFM, TXK, TYRO3, TYW1, TYW1B, TZMP1, UBE2C, UBE2F, UBE2QL1, UBFD1, UBL3, UGCG,
ULBP1, ULBP2, ULBP3, UNC5B, UNC80, URAD, URI1, USP27X, USP40, USP43, USP44, USP48, USP54, UTP14A, UTP14C, UTP3, VAMP3, VARS1, VASP, VCAM1, VDAC1, VIM, VSIG10, VSIG2, VSIG4,
VSTM4, VWA1, VWDE, VXN, WASF3, WBP2, WDFY4, WDR19, WDR33, WDR35, WDR46, WDR54, WDR73, WDR83, WDR86, WDR93, WIPF3, WLS, WNT2B, WNT5B, WNT6, WNT7B, WNT9A, WT1, XCL1,
XCL2, XKR6, XKR8, XPC, XPNPEP2, XPR1, XRN1, YBEY, YBX2, YWHAE, YWHAG, YWHAH, ZBTB3, ZC3HAV1L, ZC3HC1, ZDBF2, ZDHHC1, ZDHHC2, ZFP36L1, ZFP41, ZFP92, ZFR, ZMYND12, ZNF143, ZNF22,
ZNF334, ZNF358, ZNF385C, ZNF629, ZNF648, ZNF703, ZNF704, ZNF707, ZSCAN20, ZSWIM1, ZSWIM8

Gene set: PMC9556772-DataSheet 1.xlsx-Table S2-GeneDifEx-FLT3-Column1 FLT3
Study: PMC9556772
